# cellular amide metabolic process (GO:0043603)

Organism: Caenorhabditis elegans
Source: WormEnrichr library Coexpression Predicted GO Biological Process 2018
Set type: genes predicted for the term from their co-expression with genes already linked to it

Genes (200):
nlp-12, twk-17, olrn-1, unc-58, mod-1, cab-1, gbb-1, pde-6, unc-17, tbc-8, twk-29, pept-3, lgc-56, dyn-1, rimb-1, flp-7, ace-2, prdh-1, cpna-4, pde-3, acr-12, kin-1, dop-3, eat-4, flp-12,
ckr-2, F43C9.2, gar-1, snt-7, ptl-1, ser-3, snt-3, nlp-14, cwp-5, deg-3, slo-2, egl-47, npr-3, npr-18, gcy-23, acy-2, gpa-7, madd-4, pde-1, dkf-2, dgk-1, daf-7, got-1.2, cdk-14, snn-1,
trp-2, glc-3, nmr-1, mec-7, nhx-8, ncx-4, gcy-32, ubc-21, kcc-2, gar-2, mec-18, sbt-1, nca-2, unc-36, aldo-1, npr-28, mgl-2, snet-1, cal-4, amt-3, tom-1, ser-2, unc-2, cho-1, npr-16,
snt-4, unc-64, gcy-8, flp-13, unc-14, gpcp-1, rab-3, lgc-4, unc-9, flp-18, daf-5, egl-36, unc-79, abts-3, unc-18, kvs-1, lgc-30, pde-4, gnrr-1, saeg-1, fbxl-1, cps-6, ceh-18, acr-2, ceh-24,
amt-2, unc-77, egl-3, nhr-6, odr-10, aat-5, pdfr-1, tpa-1, rbf-1, F21D12.3, zipt-2.2, ncx-5, lgc-58, trk-1, lin-2, gbb-2, cdka-1, ida-1, F54C9.7, K09E9.4, ccb-1, ser-7, klu-2, tmc-1, unc-103,
dop-1, cha-1, mgl-3, egl-23, glr-3, kin-2, unc-10, cat-1, mec-4, unc-104, flp-9, lite-1, C09G1.4, tig-2, nep-2, lgc-57, trp-1, cka-2, jnk-1, haf-9, K02E10.7, plc-1, nlp-1, camt-1, sta-1,
gcy-28, haf-4, lim-4, lin-18, mec-1, ubc-17, lgc-50, twk-7, nlp-2, lgc-39, flp-3, gcy-18, flp-11, K11H12.9, lgc-46, irk-1, npr-27, unc-7, egl-8, tax-6, M03C11.1, marc-5, acr-15, cpz-2, unc-25,
daf-37, snt-5, cmk-1, cpna-5, lgc-41, hecw-1, sol-1, unc-13, dop-2, scd-2, tbc-16, C25G4.2, flp-1, npr-4, tyra-3, tag-151, mcp-1, qui-1, F10E7.9, timm-23, gpa-3, dop-5, kcnl-2, daf-38, gcy-15
